Organism: Mus musculus
Source: CellMarker 2.0
Tissue: Endoderm
Condition: normal

Marker genes (3):
- Dlx5 (distal-less homeobox 5): experiment (PMID 33106598)
- Tfap2a (transcription factor AP-2, alpha): experiment (PMID 33106598)
- Gjb3 (gap junction protein, beta 3): experiment (PMID 33106598)

Cell type: Ectodermal cell, Endoderm
Cell Ontology: CL:0000221
Papers: Single-cell patterning and axis characterization in the murine and human definitive endoderm. Cell research 2020 (PMID 33106598)
